# Ehrlichiosis

Organism: Homo sapiens
Source: Harmonizome dataset DISEASES Text-mining Gene-Disease Association Evidence Scores 2025
Set type: disease
Association: gene-disease associations from automated text-mining of biomedical literature
Measurement: association by text-mining

A primary bacterial infectious disease that results_in infection located_in leukocyte, has_material_basis_in Ehrlichia chaffeensis or Anaplasma phagocytophilum, which are transmitted_by lone start stick and transmitted_by black-legged tick respectively. The infection has_symptom headache, has_symptom muscle aches, has_symptom fatigue and has_symptom rash. (Human Disease Ontology, DOID_10242)

Genes (174):
HSPD1, TXNL1, ETF1, DNASE1L1, ERVFRD-1, ERV3-1, CENPV, ERVW-1, ANKRD46, IFNG, GPT, RAB5A, CD4, EDC4, PCGF5, CD8A, SELPLG, IL10, ALB, TLR2, COL4A5, TNF, MYD88, TBP, IL1B,
EEA1, IFNAR1, ANKFY1, CRP, CS, IL6, IL18, STX16, CYBB, CXCL8, HSPE1, HP, SGSM3, IL1A, TMEM185A, NOD2, F3, NLRC4, RIPK2, NOD1, HTRA1, TLR4, CASP1, TFRC, BECN1,
TLR9, WASL, ABI1, CLPB, IL4, ANK2, ANK1, PXDN, PXDNL, GAPDH, FUT7, PLEKHG4, BCL2A1, VAMP4, F2, KLHL12, PRF1, KRTAP26-1, BAHD1, LAMP1, S100A8, DNAH8, ACTB, GRPEL1, ITGB2,
VPS29, CCL2, IL2, MATK, NLRP12, ITGAM, PSMA7, YBX3, DAZAP2, SPI1, IFNB1, VDAC1, CCKAR, CCL3, TBL1X, NLRP1, CCT7, PPP1R14A, RAB10, GPT2, CYCS, CCL4, TP53I11, CD1D, IRF7,
SELL, CR2, RAC2, TLR7, ANKRD33B, HDAC1, FZD5, AIM2, TLR3, RAB14, ANK3, SNX11, BIRC3, IL1R1, FTL, GABARAPL2, CCL5, SELP, XIAP, CAP1, PIK3C3, TNNI3, TLR1, PNLIP, GGA1,
TXN, IFNA1, IRF2BP2, GABARAPL1, CLTCL1, LCK, NPC1, CXCL13, ACTG1, LSM4, PSMG3, SAMM50, CLTC, ATG5, IER3, SLAMF1, MED7, WAS, CXCL9, CBS, CXCL10, EPS8L3, PON1, CKMT2, CKMT1B,
NFKB1, LMLN, ABL1, CKB, CD48, CKM, STAT1, CSF2, SYTL1, CSF3, PMCH, CXCL1, SEPTIN7, UNC93B1, UNC13D, B3GAT1, CAV1, CTSL, IRF9, CALR, RASA1, DEFB4A, MAPK1, PHF8
